Organism: Mus musculus
Source: Enrichr library Allen Brain Atlas
Set type: genes expressed above or below the brain average in a brain structure
Resource: http://www.brain-map.org/

Up-regulated or higher (301):
Pcolce2, Ca5a, Plekhh2, Trim7, Lrp8, Cdr2l, Ldhd, Abcb7, Rhoq, Gan, Btla, Mavs, Fancm, Ostn, Adgrv1, Cst5, Cln8, Dmxl1, Azgp1, Trpm7, Susd3, Kl, Znrf4, Folr1, Taar9,
Ccdc51, Spr, Tmem207, Pikfyve, Slc24a5, Prss37, Bltp3a, Ric3, Dguok, Slc39a13, Pde12, Plekha8, Ppa1, Tubb1, Ovch2, Gadd45gip1, Pank2, Dnaaf10, Adora3, Bbs4, Greb1l, Plekhn1, Lsp1, Mtrf1l, Fbxo40,
Tcirg1, Fgf16, Usp34, Dock11, Slc34a2, Lipe, Gpx2, C4ORF33, Sgpp2, Ak3, C9ORF64, Acad9, Usp8, Uqcr10, Foxr1, Papss1, Gimap1-gimap5, Kcna7, Lad1, Nap1l4, Recql4, Fam135a, Mif, Ing1, Fam81b,
Rab33b, Pcdhb1, Slc31a1, Nanos3, Znhit2, Cab39l, Fsip2, Foxj3, Acy3, Nup205, Atad2b, Pals1, Rrm1, Adgre1, Pbxip1, Gsdmd, Cenpn, Cables2, Tchhl1, Dnmt3b, Col11a2, Fdx1, Klrd1, Exosc1, Kifc3,
Prps2, C16ORF74, Sucnr1, Lrrc69, Rnf152, Scml4, Slc16a1, Kdm5d, Ifitm5, Eral1, Pax7, Slc39a9, Runx3, Mrm1, Wnt6, Stard9, Fyttd1, Atg2a, Ctnna1, Zfp423, Patz1, Olfml1, C20ORF196, Esrrg, Pdcl3,
Srp19, Depdc5, Gga3, Sco1, Dach1, Pstk, Nipa2, Vasp, Ms4a5, Dnajc9, Cldn2, Ankrd28, C1ORF146, Slbp, Naglu, Abraxas2, Pank4, Kcnj1, Prkdc, Mrpl34, Rinl, Pigp, Armcx6, Pm20d1, Rps17,
Qrsl1, Tmem208, Eif3f, Zfp329, Elovl5, Tmem61, Lgals2, C14ORF80, Phkg2, Zup1, Cyp7a1, Ttc9c, Ntaq1, Ivd, ZNF274, Ppil3, Sat2, Phox2a, Ankrd34b, Cldn16, Prkn, Upf2, Mbnl1, Loxl2, Rida,
Scrn2, Ubxn8, Gfi1, Ttc23l, Cog7, Hccs, Slc67a1, T, Itpkb, Trim72, Runx2, Adamtsl2, Rlim, Adamts16, Adam17, Slco1c1, Apoo, Scarf2, Cd69, Zbtb40, Batf, Pak4, Inmt, Krt73, Ttn,
Taf5, Mettl15, Cldn1, Vcam1, Caprin2, Inhba, Dnajc1, Tns1, Mix23, Odf1, Rraga, Mrpl52, Poldip3, Brf2, Dbx1, Gstm3, Kyat3, Rbms1, Pcnx3, Klf1, C16ORF58, Dhrs13, Ing5, Ndufa3, Dbh,
Limd1, Aqp5, Osgin2, Ccr2, Tmem39a, ZNF169, Lrrcc1, Il7r, Sall1, Rabgap1, Lrrc27, Ttr, Esrrb, Galnt12, ZNF454, Cdc5l, Mrpl13, Tmem41b, Trpv6, Trip4, Hadhb, Helq, Cdkl1, Pom121l2, Hectd3,
Grsf1, Tonsl, C6ORF118, Senp5, Tbx15, Ddx47, Csrp2, Prmt3, Ddx59, Tspan12, Pyroxd2, Ebpl, Tmem186, Mis18bp1, Glb1l3, Vegfd, Or6f1, Ubfd1, Ddx52, Fzd4, Elovl7, 2510039O18Rik, Lamtor2, Arsk, Tmem176b,
Tymp, Mrps10, Igfbp2, Prkar2a, KIAA0430, Slc22a5, Slc4a8, Dtnbp1, Gata1, Bloc1s1, Ogdhl, Lvrn, Msgn1, Cdx4, Ercc5, Rnf128, Slc10a6, Sox21, Sostdc1, Hpdl, Noxo1, Cnst, Mrpl37, Pid1, Ddx49,
Aqp1

Down-regulated or lower (300):
Aadac, Aadat, Acot8, Acsf3, Actl9, Ada, Alg3, Alg9, Alpi, Amacr, Appbp2, Arf3, Arg1, Arhgef26, Arl14, Arpp21, Asb12, Bnc1, Aup1, B3galnt1, Bdnf, Bhlha15, Bnip2, Boll, C10ORF54,
C1ORF54, C1QTNF9B, Calb1, Camk2a, Cbx2, Ccdc146, Ccdc27, Ccn4, Ccn5, Ccnl2, Cd300e, Cd3d, Cd5, Cd86, Cdc20, Cdc42ep2, Cdca3, Cdca7, Chac2, Chst9, Ciao3, Cinp, Cldn7, Cldn8, Cnga1,
Col22a1, Cradd, Crebzf, Crls1, Cul2, Cwc15, Cwf19l1, Cxcl13, Cybb, Cyp26a1, Dab1, Dapk2, Dclre1b, Dctpp1, Dcxr, Depdc1b, Dera, Dgkg, Dgkk, Dhfr, Dnajc16, Dnase1, Dnase2a, Dync1li1, E2f2,
Eddm3b, Eepd1, Efhd1, Eif3m, Eif4ebp2, Enox1, Epsti1, Eras, Esm1, Exd1, Faim, Fbp2, Fcrl1, Fermt1, Fgd6, Fgf4, Fgg, Figla, Fmo1, Fos, Gabrp, Gap43, Gch1, Gdf2, Gin1,
Gnmt, Grhl1, Grpr, Gsta3, H2ac15, Hars2, Hbs1l, Higd1c, Hoxc12, Hs1bp3, Hscb, Hsd17b4, Ifit1bl2, Igsf8, Il23r, Il27ra, Il34, Inpp1, Irf7, Kcnb1, Kcnj2, Kcnk16, Kcnq5, KIAA1211L, KIAA1598,
Klhl3, Klk12, Kras, Kri1, Krt1, L3mbtl3, Lap3, Lect2, Lhx2, Lipc, Lipg, Llgl2, Lmbr1, Lmx1b, Lsm11, Lsm6, Ltf, Lyplal1, Magee2, Gck, Marcksl1, Marveld3, Mbl2, Mcm3, Med6,
Metap2, Mettl8, Mgst1, Mical1, Mid1ip1, Mmp21, Mmp3, Mos, Mogat2, Mpo, Mpzl2, Pip, Mybpc2, Mybph, Myod1, Myoz1, Naa35, Napepld, Ncaph, Ndufb11, Necap2, Neil3, Nemp1, Nfu1, Nop16,
Nox4, Npy, Nupr1, Nxnl1, Oplah, Or13a1, OR2T8, OR8H1, Osr2, Otos, P3h3, Pbk, Pcdh1, Pcdha2, Pcdha7, Pde1a, Pde6a, Pde8b, Pdzd4, Peli1, Peli3, Pla2g2f, Plac1, Plb1, Plpp2,
Pnliprp2, Polr2d, Pou5f1, Ppwd1, Proc, Prss12, Pum1, Rab5c, Rabl2, Rad51ap1, Rad9b, Ramp1, Rassf1, Rbm39, Rbpjl, Rcc1, Rfc4, Rfesd, Rims3, Rln1, Rnase10, Rnase12, Rnf144b, Rnpc3, Rorb,
Rpap2, Rxfp3, Ryr1, Samd11, Scgb3a2, Scn3a, Sdhaf4, Sectm1b, Sell, Senp1, Sergef, SERPINA1, Serpina10, Serpinb11, Sap130, Sgcz, Sh3bp2, Sla2, Slc16a11, Slc17a4, Slc22a16, Gda, Slc33a2, Slc35f4, Slc38a11,
Slc66a1, Smc4, Smpd3, Smpd4, Smpdl3b, Smtnl2, Snrnp70, Spink1, Spint1, Spsb2, Sqor, Srpx2, Stmn4, Susd5, Taf12, Tent5d, Thap1, Tmcc3, Tmem119, Tmem144, Tmem213, Tmem91, Tnrc18, Trim55, Trpm1,
Tspan10, Ttc8, Ttll3, Ubxn2a, Ucma, UGT1A3, Uhrf1, Unk, Uqcrq, Vti1b, Vwde, Wnt3, Wt1, Wtip, Xpo1, Xrcc2, Zbtb8a, Zdhhc4, Zfp422, Zfpl1, Zkscan17, Zmat5, ZNF644, Zscan20, Zswim1

Gene list: periventricular stratum of r3Ve
